Dusp9
Mus musculus, miEAA, miRTarBase mature

microRNAs (4):
mmu-miR-3082-5p, mmu-miR-329-3p, mmu-miR-362-3p, mmu-miR-466i-3p
